Gene list: Human astrovirus 1 Beijing/293/2007/CHN nonstructural protein
Species: Homo sapiens
Database: Enrichr library Virus-Host PPI P-HIPSTer 2020
Set type: human proteins that interact, or are predicted to interact, with a virus or viral protein
Resource: http://phipster.org/

Genes (28):
- VHL (von Hippel-Lindau tumor suppressor)
- GRB2 (growth factor receptor bound protein 2)
- SUMO2 (small ubiquitin like modifier 2)
- RARA (retinoic acid receptor alpha)
- PPARG (peroxisome proliferator activated receptor gamma)
- FN1 (fibronectin 1)
- YWHAQ (tyrosine 3-monooxygenase/tryptophan 5-monooxygenase activation protein theta)
- YWHAG (tyrosine 3-monooxygenase/tryptophan 5-monooxygenase activation protein gamma)
- YWHAZ (tyrosine 3-monooxygenase/tryptophan 5-monooxygenase activation protein zeta)
- ATM (ATM serine/threonine kinase)
- SRC (SRC proto-oncogene, non-receptor tyrosine kinase)
- APP (amyloid beta precursor protein)
- NR4A1 (nuclear receptor subfamily 4 group A member 1)
- STAT1 (signal transducer and activator of transcription 1)
- STAT3 (signal transducer and activator of transcription 3)
- AR (androgen receptor)
- YWHAE (tyrosine 3-monooxygenase/tryptophan 5-monooxygenase activation protein epsilon)
- SFN (stratifin)
- ESR1 (estrogen receptor 1)
- ELAVL1 (ELAV like RNA binding protein 1)
- BRCA1 (BRCA1 DNA repair associated)
- TP53 (tumor protein p53)
- YWHAB (tyrosine 3-monooxygenase/tryptophan 5-monooxygenase activation protein beta)
- NR3C1 (nuclear receptor subfamily 3 group C member 1)
- BAG3 (BAG cochaperone 3)
- HTRA3 (HtrA serine peptidase 3)
- HTRA4 (HtrA serine peptidase 4)
- YWHAH (tyrosine 3-monooxygenase/tryptophan 5-monooxygenase activation protein eta)
